Organism: Arabidopsis thaliana
Source: AGRIS AtRegNet (part 2 of 2)

DAP-seq targets, PMID 27203113, continued:
AT4G07950, AT4G08050, AT4G08053, AT4G08076, AT4G08091, AT4G08135, AT4G08160, AT4G08262, AT4G08336, AT4G08347, AT4G08351, AT4G08360, AT4G08455, AT4G08540, AT4G08596, AT4G08610, AT4G08640, AT4G08692, AT4G08695, AT4G08740, AT4G08830, AT4G08875, AT4G08949, AT4G09040, AT4G09316,
AT4G09430, AT4G09540, AT4G09640, AT4G09647, AT4G09760, AT4G09860, AT4G09870, AT4G09880, AT4G09890, AT4G09920, AT4G09930, AT4G09970, AT4G10000, AT4G10060, AT4G10070, AT4G10200, AT4G10390, AT4G10410, AT4G10420, AT4G10470, AT4G10490, AT4G10550, AT4G10596, AT4G10730, AT4G10800,
AT4G10910, AT4G11200, AT4G11300, AT4G11440, AT4G11610, AT4G11642, AT4G11690, AT4G11810, AT4G11950, AT4G11990, AT4G12240, AT4G12275, AT4G12432, AT4G12450, AT4G12490, AT4G12600, AT4G12617, AT4G12690, AT4G12740, AT4G12900, AT4G12915, AT4G12930, AT4G12990, AT4G13100, AT4G13110,
AT4G13120, AT4G13160, AT4G13230, AT4G13263, AT4G13265, AT4G13530, AT4G13620, AT4G13680, AT4G13800, AT4G13840, AT4G13965, AT4G13968, AT4G13970, AT4G13990, AT4G14103, AT4G14200, AT4G14226, AT4G14240, AT4G14260, AT4G14280, AT4G14301, AT4G14320, AT4G14368, AT4G14370, AT4G14380,
AT4G14390, AT4G14415, AT4G14480, AT4G14548, AT4G14610, AT4G14620, AT4G14622, AT4G14650, AT4G14720, AT4G14730, AT4G15030, AT4G15040, AT4G15050, AT4G15061, AT4G15165, AT4G15240, AT4G15390, AT4G15430, AT4G15450, AT4G15520, AT4G15720, AT4G15740, AT4G15750, AT4G15810, AT4G15830,
AT4G15955, AT4G15970, AT4G15990, AT4G16050, AT4G16060, AT4G16220, AT4G16410, AT4G16490, AT4G16650, AT4G16745, AT4G16790, AT4G16880, AT4G16920, AT4G17100, AT4G17140, AT4G17150, AT4G17210, AT4G17310, AT4G17420, AT4G17480, AT4G17660, AT4G17670, AT4G17690, AT4G17700, AT4G17720,
AT4G17780, AT4G17800, AT4G17810, AT4G17900, AT4G17914, AT4G18060, AT4G18380, AT4G18425, AT4G18450, AT4G18465, AT4G18501, AT4G18540, AT4G18580, AT4G18630, AT4G18650, AT4G18660, AT4G18810, AT4G18820, AT4G18840, AT4G18970, AT4G18975, AT4G19050, AT4G19110, AT4G19112, AT4G19130,
AT4G19360, AT4G19370, AT4G19450, AT4G19460, AT4G19520, AT4G19610, AT4G19633, AT4G19800, AT4G19820, AT4G19970, AT4G19980, AT4G20095, AT4G20100, AT4G20160, AT4G20200, AT4G20210, AT4G20820, AT4G20860, AT4G20970, AT4G21020, AT4G21192, AT4G21300, AT4G21323, AT4G21420, AT4G21640,
AT4G21903, AT4G22030, AT4G22065, AT4G22066, AT4G22240, AT4G22265, AT4G22370, AT4G22380, AT4G22440, AT4G22490, AT4G22530, AT4G22720, AT4G22730, AT4G22900, AT4G22940, AT4G22980, AT4G23000, AT4G23030, AT4G23364, AT4G23470, AT4G23510, AT4G23530, AT4G23540, AT4G23580, AT4G23590,
AT4G23610, AT4G23760, AT4G23910, AT4G24050, AT4G24070, AT4G24100, AT4G24140, AT4G24175, AT4G24300, AT4G24430, AT4G24480, AT4G24530, AT4G24550, AT4G24600, AT4G24610, AT4G24750, AT4G24760, AT4G24840, AT4G24973, AT4G25235, AT4G25300, AT4G25310, AT4G25330, AT4G25370, AT4G25580,
AT4G25635, AT4G25740, AT4G25940, AT4G25980, AT4G26055, AT4G26130, AT4G26170, AT4G26180, AT4G26230, AT4G26460, AT4G26470, AT4G26483, AT4G26490, AT4G26770, AT4G26790, AT4G26980, AT4G27050, AT4G27190, AT4G27290, AT4G27340, AT4G27435, AT4G27570, AT4G27980, AT4G28085, AT4G28100,
AT4G28140, AT4G28430, AT4G28440, AT4G28460, AT4G28550, AT4G28670, AT4G28800, AT4G28890, AT4G28900, AT4G29030, AT4G29050, AT4G29070, AT4G29090, AT4G29120, AT4G29310, AT4G29450, AT4G29620, AT4G29640, AT4G29680, AT4G29700, AT4G29790, AT4G29850, AT4G29890, AT4G30030, AT4G30040,
AT4G30050, AT4G30090, AT4G30150, AT4G30180, AT4G30330, AT4G30490, AT4G30670, AT4G30780, AT4G30790, AT4G30830, AT4G30840, AT4G30910, AT4G30993, AT4G31020, AT4G31100, AT4G31230, AT4G31320, AT4G31330, AT4G31430, AT4G31510, AT4G31615, AT4G31620, AT4G31660, AT4G31680, AT4G31880,
AT4G32020, AT4G32050, AT4G32090, AT4G32342, AT4G32510, AT4G32640, AT4G32670, AT4G32680, AT4G32750, AT4G32860, AT4G32930, AT4G32960, AT4G33140, AT4G33170, AT4G33230, AT4G33380, AT4G33400, AT4G33590, AT4G33625, AT4G33670, AT4G33690, AT4G33810, AT4G33840, AT4G33900, AT4G33945,
AT4G34170, AT4G34215, AT4G34310, AT4G34320, AT4G34480, AT4G34588, AT4G34760, AT4G34920, AT4G34930, AT4G35025, AT4G35080, AT4G35120, AT4G35150, AT4G35160, AT4G35240, AT4G35380, AT4G35655, AT4G35660, AT4G35680, AT4G35720, AT4G35810, AT4G35905, AT4G35940, AT4G36130, AT4G36150,
AT4G36170, AT4G36180, AT4G36430, AT4G36470, AT4G36520, AT4G36660, AT4G36700, AT4G36840, AT4G36860, AT4G36960, AT4G36988, AT4G37030, AT4G37080, AT4G37130, AT4G37235, AT4G37685, AT4G37705, AT4G37710, AT4G37860, AT4G38080, AT4G38340, AT4G38490, AT4G38650, AT4G38860, AT4G39270,
AT4G39420, AT4G39530, AT4G39700, AT4G39753, AT4G39760, AT4G39830, AT4G40020, AT4G40050, AT4G40065, AT59, AT5G01140, AT5G01175, AT5G01250, AT5G01290, AT5G01445, AT5G01660, AT5G01715, AT5G01720, AT5G01790, AT5G01850, AT5G01950, AT5G02070, AT5G02140, AT5G02170, AT5G02180,
AT5G02210, AT5G02220, AT5G02385, AT5G02460, AT5G02480, AT5G02530, AT5G02640, AT5G02660, AT5G02760, AT5G02830, AT5G02870, AT5G02890, AT5G02960, AT5G03110, AT5G03130, AT5G03140, AT5G03180, AT5G03230, AT5G03430, AT5G03460, AT5G03620, AT5G03640, AT5G03668, AT5G03750, AT5G03870,
AT5G03920, AT5G04010, AT5G04267, AT5G04270, AT5G04347, AT5G04440, AT5G04480, AT5G04700, AT5G04730, AT5G04780, AT5G04970, AT5G04980, AT5G05070, AT5G05130, AT5G05220, AT5G05280, AT5G05282, AT5G05420, AT5G05450, AT5G05880, AT5G06110, AT5G06260, AT5G06420, AT5G06450, AT5G06520,
AT5G06740, AT5G06970, AT5G07170, AT5G07340, AT5G07380, AT5G07640, AT5G07675, AT5G07770, AT5G07790, AT5G07800, AT5G07810, AT5G07850, AT5G07980, AT5G08250, AT5G08270, AT5G08560, AT5G08630, AT5G09560, AT5G09880, AT5G09940, AT5G09976, AT5G09995, AT5G10010, AT5G10040, AT5G10050,
AT5G10120, AT5G10160, AT5G10210, AT5G10235, AT5G10340, AT5G10750, AT5G10760, AT5G10880, AT5G10910, AT5G10946, AT5G10950, AT5G11020, AT5G11140, AT5G11242, AT5G11250, AT5G11290, AT5G11325, AT5G11360, AT5G11370, AT5G11400, AT5G11700, AT5G11730, AT5G11780, AT5G11820, AT5G11830,
AT5G11850, AT5G11980, AT5G11990, AT5G12100, AT5G12150, AT5G12260, AT5G12280, AT5G12900, AT5G12920, AT5G13130, AT5G13140, AT5G13200, AT5G13260, AT5G13350, AT5G13360, AT5G13500, AT5G13548, AT5G13610, AT5G14150, AT5G14160, AT5G14280, AT5G14460, AT5G14495, AT5G14560, AT5G14610,
AT5G14830, AT5G14890, AT5G14980, AT5G14990, AT5G14995, AT5G15110, AT5G15120, AT5G15140, AT5G15300, AT5G15340, AT5G15480, AT5G15520, AT5G15560, AT5G15750, AT5G15802, AT5G15845, AT5G16100, AT5G16235, AT5G16280, AT5G16300, AT5G16330, AT5G16410, AT5G16610, AT5G16640, AT5G16720,
AT5G16740, AT5G16870, AT5G16890, AT5G16960, AT5G17080, AT5G17130, AT5G17150, AT5G17270, AT5G17580, AT5G17725, AT5G17750, AT5G17760, AT5G17830, AT5G18040, AT5G18160, AT5G18220, AT5G18230, AT5G18320, AT5G18350, AT5G18362, AT5G18390, AT5G18450, AT5G18600, AT5G18640, AT5G18720,
AT5G18850, AT5G19090, AT5G19170, AT5G19210, AT5G19700, AT5G19810, AT5G19840, AT5G20030, AT5G20160, AT5G20181, AT5G20310, AT5G20550, AT5G20610, AT5G20700, AT5G20840, AT5G20890, AT5G21030, AT5G21080, AT5G21222, AT5G21940, AT5G21950, AT5G22080, AT5G22100, AT5G22270, AT5G22310,
AT5G22320, AT5G22400, AT5G22470, AT5G22490, AT5G22620, AT5G22660, AT5G22870, AT5G23100, AT5G23110, AT5G23170, AT5G23180, AT5G23360, AT5G23390, AT5G23400, AT5G23405, AT5G23460, AT5G23480, AT5G23510, AT5G23870, AT5G23970, AT5G24080, AT5G24230, AT5G24240, AT5G24250, AT5G24430,
AT5G24450, AT5G24480, AT5G24557, AT5G24600, AT5G24890, AT5G24940, AT5G24970, AT5G25102, AT5G25260, AT5G25280, AT5G25290, AT5G25320, AT5G25340, AT5G25410, AT5G25430, AT5G25451, AT5G25470, AT5G25530, AT5G25585, AT5G25750, AT5G25752, AT5G25790, AT5G25820, AT5G25920, AT5G25930,
AT5G25960, AT5G26010, AT5G26100, AT5G26114, AT5G26146, AT5G26150, AT5G26190, AT5G26250, AT5G26286, AT5G26300, AT5G26320, AT5G26330, AT5G26350, AT5G26600, AT5G26912, AT5G27010, AT5G27120, AT5G27230, AT5G27390, AT5G27505, AT5G27510, AT5G27771, AT5G27850, AT5G27860, AT5G27870,
AT5G27925, AT5G27930, AT5G27950, AT5G27965, AT5G27967, AT5G28050, AT5G28053, AT5G28145, AT5G28150, AT5G28160, AT5G28180, AT5G28190, AT5G28210, AT5G28250, AT5G28253, AT5G28285, AT5G28463, AT5G28469, AT5G28470, AT5G28545, AT5G28605, AT5G28623, AT5G28635, AT5G28637, AT5G28642,
AT5G28673, AT5G28690, AT5G28720, AT5G28773, AT5G28776, AT5G28824, AT5G28870, AT5G28890, AT5G28894, AT5G28910, AT5G28920, AT5G28927, AT5G28928, AT5G28935, AT5G29029, AT5G29090, AT5G29560, AT5G29562, AT5G30269, AT5G30380, AT5G30410, AT5G31092, AT5G31122, AT5G31314, AT5G31412,
AT5G31787, AT5G31804, AT5G31821, AT5G31845, AT5G31923, AT5G32070, AT5G32112, AT5G32345, AT5G32470, AT5G32625, AT5G32630, AT5G32654, AT5G32875, AT5G32925, AT5G33175, AT5G33280, AT5G33370, AT5G33410, AT5G33421, AT5G33441, AT5G33533, AT5G34500, AT5G34581, AT5G34623, AT5G34770,
AT5G34810, AT5G34835, AT5G34839, AT5G34841, AT5G34846, AT5G34854, AT5G34864, AT5G34865, AT5G34866, AT5G34870, AT5G34880, AT5G34930, AT5G34950, AT5G35070, AT5G35073, AT5G35076, AT5G35111, AT5G35170, AT5G35205, AT5G35339, AT5G35340, AT5G35341, AT5G35353, AT5G35375, AT5G35400,
AT5G35416, AT5G35450, AT5G35525, AT5G35608, AT5G35631, AT5G35660, AT5G35690, AT5G35756, AT5G35805, AT5G35830, AT5G35960, AT5G35995, AT5G36100, AT5G36160, AT5G36190, AT5G36210, AT5G36230, AT5G36270, AT5G36296, AT5G36900, AT5G37030, AT5G37125, AT5G37130, AT5G37140, AT5G37145,
AT5G37200, AT5G37210, AT5G37320, AT5G37340, AT5G37420, AT5G37445, AT5G37450, AT5G37475, AT5G37490, AT5G37520, AT5G37530, AT5G37650, AT5G37790, AT5G37920, AT5G37970, AT5G37980, AT5G38005, AT5G38030, AT5G38130, AT5G38240, AT5G38250, AT5G38275, AT5G38285, AT5G38310, AT5G38340,
AT5G38350, AT5G38383, AT5G38390, AT5G38396, AT5G38490, AT5G38520, AT5G38540, AT5G38610, AT5G38680, AT5G38700, AT5G38710, AT5G38820, AT5G38870, AT5G38900, AT5G38960, AT5G39080, AT5G39200, AT5G39365, AT5G39390, AT5G39410, AT5G39450, AT5G39460, AT5G39480, AT5G39533, AT5G39861,
AT5G39880, AT5G39900, AT5G39995, AT5G40060, AT5G40080, AT5G40100, AT5G40300, AT5G40382, AT5G40405, AT5G40410, AT5G40450, AT5G40530, AT5G40590, AT5G40680, AT5G40690, AT5G40720, AT5G40810, AT5G40880, AT5G40920, AT5G41020, AT5G41050, AT5G41130, AT5G41140, AT5G41280, AT5G41290,
AT5G41401, AT5G41505, AT5G41530, AT5G41540, AT5G41580, AT5G41740, AT5G41761, AT5G41765, AT5G41780, AT5G41800, AT5G41860, AT5G42053, AT5G42092, AT5G42120, AT5G42200, AT5G42210, AT5G42323, AT5G42410, AT5G42430, AT5G42490, AT5G42690, AT5G42720, AT5G43020, AT5G43100, AT5G43120,
AT5G43390, AT5G43401, AT5G43420, AT5G43440, AT5G43450, AT5G43520, AT5G43770, AT5G43960, AT5G44270, AT5G44286, AT5G44345, AT5G44360, AT5G44375, AT5G44380, AT5G44390, AT5G44490, AT5G44540, AT5G44680, AT5G44690, AT5G44720, AT5G44760, AT5G44770, AT5G44820, AT5G44850, AT5G44925,
AT5G44940, AT5G44950, AT5G44990, AT5G45120, AT5G45170, AT5G45210, AT5G45230, AT5G45240, AT5G45280, AT5G45428, AT5G45480, AT5G45510, AT5G45790, AT5G45840, AT5G45850, AT5G45920, AT5G45973, AT5G45990, AT5G46080, AT5G46160, AT5G46490, AT5G46530, AT5G46560, AT5G46600, AT5G46840,
AT5G46870, AT5G47070, AT5G47090, AT5G47330, AT5G47350, AT5G47380, AT5G47430, AT5G47510, AT5G47900, AT5G48060, AT5G48130, AT5G48240, AT5G48310, AT5G48412, AT5G48420, AT5G48470, AT5G48500, AT5G48550, AT5G48690, AT5G48710, AT5G48790, AT5G48800, AT5G48940, AT5G49110, AT5G49130,
AT5G49138, AT5G49280, AT5G49301, AT5G49334, AT5G49350, AT5G49560, AT5G49610, AT5G49665, AT5G49680, AT5G49780, AT5G49800, AT5G49840, AT5G49850, AT5G49860, AT5G49990, AT5G50050, AT5G50070, AT5G50120, AT5G50150, AT5G50190, AT5G50220, AT5G50230, AT5G50290, AT5G50335, AT5G50450,
AT5G50995, AT5G51180, AT5G51195, AT5G51260, AT5G51320, AT5G51390, AT5G51410, AT5G51420, AT5G51500, AT5G51540, AT5G51560, AT5G51580, AT5G51670, AT5G51680, AT5G51770, AT5G51840, AT5G52050, AT5G52270, AT5G52390, AT5G52420, AT5G52480, AT5G52720, AT5G52750, AT5G52780, AT5G52882,
AT5G52890, AT5G52901, AT5G52940, AT5G53030, AT5G53451, AT5G53500, AT5G53540, AT5G53570, AT5G53588, AT5G53590, AT5G53700, AT5G53710, AT5G53775, AT5G54000, AT5G54067, AT5G54145, AT5G54148, AT5G54210, AT5G54300, AT5G54365, AT5G54420, AT5G54450, AT5G54480, AT5G54540, AT5G54569,
AT5G54930, AT5G55040, AT5G55070, AT5G55150, AT5G55270, AT5G55380, AT5G55420, AT5G55450, AT5G55460, AT5G55510, AT5G55520, AT5G55650, AT5G55780, AT5G55790, AT5G55860, AT5G55900, AT5G55980, AT5G56050, AT5G56310, AT5G56350, AT5G56390, AT5G56400, AT5G56460, AT5G56690, AT5G56770,
AT5G56810, AT5G56850, AT5G56880, AT5G56890, AT5G56960, AT5G56975, AT5G57060, AT5G57123, AT5G57170, AT5G57310, AT5G57340, AT5G57345, AT5G57500, AT5G57670, AT5G57700, AT5G57760, AT5G57770, AT5G57820, AT5G58005, AT5G58120, AT5G58330, AT5G58450, AT5G58750, AT5G58820, AT5G58830,
AT5G58840, AT5G59050, AT5G59100, AT5G59110, AT5G59130, AT5G59190, AT5G59230, AT5G59270, AT5G59350, AT5G59450, AT5G59530, AT5G59540, AT5G60070, AT5G60160, AT5G60190, AT5G60250, AT5G60260, AT5G60330, AT5G60400, AT5G60520, AT5G60530, AT5G61050, AT5G61140, AT5G61190, AT5G61260,
AT5G61360, AT5G61370, AT5G61540, AT5G61560, AT5G61610, AT5G62065, AT5G62110, AT5G62130, AT5G62260, AT5G62370, AT5G62623, AT5G62627, AT5G62890, AT5G62960, AT5G62970, AT5G62998, AT5G63085, AT5G63130, AT5G63220, AT5G63410, AT5G63440, AT5G63490, AT5G63520, AT5G63630, AT5G63690,
AT5G63710, AT5G63940, AT5G64030, AT5G64110, AT5G64150, AT5G64341, AT5G64342, AT5G64343, AT5G64420, AT5G64430, AT5G64550, AT5G64552, AT5G64910, AT5G65100, AT5G65220, AT5G65274, AT5G65300, AT5G65500, AT5G65950, AT5G66050, AT5G66090, AT5G66260, AT5G66310, AT5G66440, AT5G66660,
AT5G66670, AT5G66800, AT5G66960, AT5G67090, AT5G67290, AT5G67550, AT5G67640, ATB2, ATCHX1, ATCS, ATCSLA09, ATCSLA15, ATE2F2, ATG18B, ATGP4, ATI1, ATIM, ATKDSA2, ATKRS-1, ATL63, ATM, ATMAP4K ALPHA1, ATMPK8, ATMYC1, AtNug2,
ATPMEPCRC, ATPP2-B3, ATR2, ATRX, ATS1, ATSAC1, ATSMC2, ATU2AF65A, ATVPS33, ATXR2, AXR3, B160, BAM3, BAM4, BAM5, BAM6, BAN, BAS, BASL, BAT1, BAT5, BBX29, BBX30, BBX8, BBX9,
BCA3, BCAT-1, BCAT-2, BCAT3, BCCP2, BEE2, BG3, BGAL14, BGAL15, BGAL2, BGAL5, BGL2, BGLU1, BGLU15, BGLU16, BGLU25, BGLU27, BGLU28, BGLU29, BGLU3, BGLU42, BGLU43, BGLU44, BGLU45, BGLU47,
BGLU7, bHLH071, BHLH100, BHLH101, bHLH38, bHLH39, BIG, BIGYIN, BIK1, BIN4, BIO1, BIP3, BIR1, BLH11, BLH3, BLH4, BMY3, BNQ2, BNS, BON1, BON3, BOR4, BOR5, BPC5, BPC7,
BPEp, BR6OX1, BR6OX2, BRC1, BRG1, BRL1, BRL2, BRX-LIKE3, BSK11, BSK3, BSK5, BSL1, BST1, BSU1, BT1, BT2, BTS, BUD2, bZIP3, BZIP34, bZIP43, bZIP52, CA1, CA2, CAB1,
CAC2, CAD1, CAD5, CAF2, CALS1, CAM2, CAM3, CAND1, Cand6, Cand8, CARA, CASP, CAT1, CAT2, CAT9, CAX2, CAX5, CAX6, CB5-C, CB5LP, CBL10, CBL7, CBL9, CCD7, CcdA,
CCR1, CCR2, CCT, cdc2cAt, CDI, CDL1, CDPK6, CEL3, CER3, CER7, CERK1, CESA1, CESA4, CESA6, CFM2, CFM3A, CGL1, CHAL, ChiC, ChlAKR, CHR8, CHX10, CHX11, CHX12, CHX16,
CHX2, CHX3, CHX6B, CHX9, CIA2, CID13, CID9, CIL, CINV2, CIP111, CIP7, CIPK17, CIPK20, CIPK21, CIPK22, CIPK23, CIPK3, CIPK5, CK1, CKI1, CKS1, CKS2, CKX1, CKX3, CLC-A,
CLC-E, CLE13, CLE26, CLH2, CLPB2, CLPB3, CLPP4, CLS, CLUB, CML11, CML38, CML41, CMPG1, CNGC15, CNGC17, CNGC6, CNGC7, CNGC9, COBL11, COL1, COP1, COR27, COR413-PM1, CORI3, COX10,
CP29, CP31B, CPK1, CPK14, CPK16, CPK17, CPK2, CPK25, CPK29, CPK33, CPK34, CPK5, CPK9, CPL2, CPL5, CPN60B, Cpn60beta2, CPSF160, cPT8, cPT9, CPUORF7, CPZ, CR88, CRD1, CRF1,
CRF4, CRK15, CRK20, CRK23, CRK27, CRK32, CRK39, CRK5, CRK7, CRL, CRR42, CRTISO, CSA1, CSLA02, CSLB01, CSLB02, CSLB04, CSLB06, CSLC04, CSLD1, CSLD3, CSLE1, CSLG1, CSN5A, CSN5B,
CSP41A, CSY1, CTC1, CUC1, CUL1, CUL2, CW9, cwINV6, CXE16, CXE5, CYCA2;3, CYCA2;4, CYCB2;1, CYCB2;4, CYCB3;1, CYCD4;2, CYCP4;1, CYL1, CYP5, CYP59, CYP702A8, CYP705A1, CYP705A12, CYP705A2, CYP705A20,
CYP705A22, CYP705A23, CYP705A3, CYP705A5, CYP705A8, CYP705A9, CYP707A1, CYP707A2, CYP707A3, CYP707A4, CYP708A1, CYP709B2, CYP709B3, CYP710A1, CYP711A1, CYP714A2, CYP718, CYP71A20, CYP71A21, CYP71B10, CYP71B20, CYP71B22, CYP71B26, CYP71B32, CYP71B33,
CYP71B34, CYP71B35, CYP71B36, CYP71B37, CYP71B38, CYP71B5, CYP71B9, CYP721A1, CYP72A7, CYP76C5, CYP76C6, CYP78A5, CYP79C1, CYP79F2, CYP81D11, CYP81D8, CYP82C2, CYP82C3, CYP83A1, CYP86A1, CYP86C1, CYP86C2, CYP86C3, CYP89A6, CYP89A9,
CYP94B2, CYP94D1, CYP96A11, CYP96A12, CYP96A14P, CYP96A5, CYP97B3, CYP98A3, CYP98A9, CYS1, CYSA, CYSB, CYTC-1, D27, D2HGDH, DAA1, DAR3, DAR4, DAR6, DAW1, DAYSLEEPER, DAZ2, DCL2, DCL3, DD46,
DDB1A, DDB2, DEAR2, DEG15, DEG8, DFD, DGAT3, DGD1, DGL, DIM1A, DIN4, DIN9, DL1C, DLAH, DMP7, DND1, DOF2, DOF4.4, DOF6, DOG1, DOGT1, DREB2B, DRG1, DRM1, DRM2,
DRP4A, DRP4D, DSEL, DTX1, DUF 10, DUR3, DYT1, DYW1, E13L3, EARLI1, EB1a, EB1B, EBS3, EC1.2, EC1.3, EC1.4, EC1.5, ECB2, ECT6, ECT8, EDA1, EDA16, EDA2, EDA36, EDA39,
EDL2, EDS1, EDS16, EDS5, EGL3, EGY1, EICBP.B, EID1, EIF2 ALPHA, EIF2 GAMMA, EIF4A-2, eIF6B, EIL1, EIL2, EIN4, ELP1, EM1, EMB1006, EMB1030, EMB1080, emb1138, emb1187, emb1417, EMB1674, EMB1687,
emb1688, emb1692, EMB2107, emb2204, EMB2271, emb2394, emb2410, EMB2421, emb2731, emb2742, EMB2744, EMB2752, EMB2763, EMB2770, EMB2771, EMB2820, EMB3012, EMB3123, EMB3126, EMB3136, EMB506, EME1B, EML1, ENDO3, ENOC,
ENODL12, ENODL6, ENP, EOL1, EP1, EPR1, ERCC1, ERD14, ERD2, ERF1-2, ERF12, ERF15, ERF8, ESC, ESL1, ESP, ETC1, ETP2, ETR2, ETT, EULS3, EXL2, EXL6, EXLA1, EXLA2,
EXLA3, EXO70A2, EXO70E1, EXO70H1, EXO70H3, EXPA1, EXPA10, EXPA11, EXPA14, EXPA15, EXPA17, EXPA19, EXPA9, EXT13, EXT3, FAAH, FAB1, FAB1A, FAB1B, FAD2, FAD3, FAD7, FAF1, FAF2, FAF3,
FAR1, FAR6, FAR8, FAS4, FASS, FBH1, FBH4, FBP7, FBS1, FBS3, FD, Fes1B, FH19, FH3, FHY3, FIP2, FKD1, FKGP, FLA12, FLA7, FLA9, FLN2, FLS1, FLS2, FLU,
FMO GS-OX3, FNR1, FPS2, FRA8, FRB1, FRL1, FRO1, FT, FTIP1, FTSH12, FTSH6, FU, FUT11, FUT8, FZL, FZR2, G18F, G2484-1, G3Pp2, G3Pp3, GA1, GA2, GA20OX1, GALS2, GAMMA CAL2,
GAMMA-TIP, GAPA, GATB, GATL10, GAUT15, GAUT6, GAUT7, GBF6, GC1, GCS1, GCT, GDAP1, GDC1, GDI2, GEA6, GER1, GER3, GEX1, GEX3, GGPS4, GGT2, GH3.17, GH3.3, GH9A1, GH9A3,
GH9B10, GH9B11, GH9B12, GH9B13, GH9B14, GH9B5, GH9B6, GH9B9, GH9C2, GHS1, GIP2, GL22, GL3, GlcNAc1pUT1, GLIP3, GLIP4, GLIP6, GLN1.3, GLN1;4, GLP10, GLP9, GLR2.3, GLR2.7, GLR2.8, GLR2.9,
GLR3.5, GLU2, GLYI8, GMI1, GNA1, GNL2, GOX1, GPAT1, GPAT6, GPAT8, GPT2, GPX3, GRF4, GRF5, GRF8, GRP3S, GRXS13, GSH2, GSL03, GSL04, GSL05, GSL12, GSNAP, GSO1, GSO2,
GSR2, GSTF12, GSTF2, GSTL1, GSTU18, GSTU5, GT13, GT2, GTG1, GulLO1, GulLO6, GulLO7, GUN5, GUS2, GXMT1, HA11, HA3, HA6, HA8, HAC12, HAC2, HAF2, HAK5, HAM2, HAT1,
HB-1, HB-7, HB1, HB22, HB34, HBI1, HBT, HCA2, HCAR, HCC2, HCD1, HCEF1, HCF173, HCS2, HCT, HDA18, HDA9, HDG1, HDG3, HDG4, HDG7, HEME2, hemf2, HEN2, HINT 2,
HIR1, HIT1, HKL1, HKT1, HMA2, HMA3, HMA4, HMG1, HMGS, HO4, Hop3, HR3, HR4, Hrd1A, HSD5, HSF4, HSFA2, HSFA6A, HSFA9, HSFB4, HSP60-2, HSP90.1, HSP93-III, HT1, HTA7,
HTH, HUB1, HVA22B, HVA22E, HVA22G, HVT1, HY5, IAA10, IAA18, IAA19, IAA2, IAA30, IAA32, IBR1, IBS1, IDD12, IDD5, IDH1, IGMT5, IIL1, ILL5, ILL6, IMPA-2, IMPA-5, IMPA-6,
IMPA-7, IMPL1, INT3, IOS1, IPT1, IPT7, IPT8, IQD10, IQD25, IRX1, IRX3, ISA3, ISI1, ISPF, IWS1, IWS2, J8, JAC1, JAL23, JAL34, JAZ11, KAC1, KAK, KAS III, KAT3,
KCR2, KCS16, KCS19, KCS3, KCS8, KDTA, KEU, KLCR2, KMS1, KNAT1, KNAT4, KOB1, KOM, KOR2, KP1, KPL, KRP6, KT1, KT2/3, KT5, LAC10, LAC12, LAC17, LACS2, LAP1,
LARP1a, LARP6a, LAS1, LAZ5, LBA1, LBD13, LBD14, LBD15, LBD16, LBD21, LBD25, LBD31, LBD7, LCBK1, LCR11, LCR15, LCR33, LCR4, LCR47, LCR49, LCR52, LCR64, LCR66, LCR67, LCV3,
LDA, LDL2, LDL3, LEA, LFR, LGO, LGT5, LGT8, LHCA4, LHT1, LHT2, LINC3, LIP1, LOG5, LON2, LON3, LOS1, LOV1, LOX1, LOX2, LOX3, LOX5, LOX6, LPA1, LPA2,
LPD1, LPP3, LPP4, LPPepsilon2, LQY1, LrgB, LSH4, LTP3, LTPG2, LUL2, LUP1, LUP5, LURP1, LUT1, LYK3, MAK10, MAKR4, MAMI, MAN6, MAP1D, MAP3KA, MAP65-1, MAP65-2, MAP65-8, MAPKKK16,
MAPKKK17, MAPKKK18, MAPKKK19, MAPKKK20, MAPKKK9, MBD7, MBF1C, MBR2, MC3, MC5, MCA2, MCT1, MDAR1, MEB2, MED19A, MEE13, MEE27, MEE29, MEE3, MEE51, MEE55, MEE57, MEE8, MEE9, MEF18,
MEI1, MEKK3, MES10, MES11, MES14, MES8, MET18, MGDC, MHK, MIM, MIOX5, MIPS2, MIR156h, MIR159b, MIR166f, MIR171a, MIR396a, MIR400, MIR413, MIR416, MIR447c, MIR823, MIR835, MIR840, MIR842,
MIR858a, MIR860, MIR862, MIR863, MIR866, MKK10, MKK8, ML4, MLO10, MLO14, MLO3, MLO6, MLP168, MNS2, MO1, MORF3, MP, MPK15, MPK18, MPK20, MPK9, MPPalpha, MRD1, MRLK, MS2,
MSH6, MSL4, MSL5, MSL9, MSS1, MT2A, MT2B, mtACP2, mtLPD2, MTM1, MTO2, MUG4, MUM2, MUM4, MUS81, MVD1, MYA1, MYA2, MYB10, MYB107, MYB113, MYB120, MYB17, MYB19, MYB20,
MYB28, MYB3, MYB30, MYB305, MYB36, MYB3R-4, MYB59, MYB60, MYB67, MYB68, MYB7, MYB78, MYB79, MYB83, MYB86, MYB98, MYBL2, MYR1, MYR2, NAC001, NAC007, NAC010, NAC011, NAC012, NAC014,
NAC015, NAC023, NAC036, NAC038, NAC045, NAC046, NAC047, NAC050, NAC058, NAC063, NAC069, NAC073, NAC074, NAC075, NAC076, NAC077, NAC082, NAC084, NAC085, NAC090, NAC093, NAC094, NAC095, NAC097, NAC3,
NAC6, NADP-ME1, NADP-ME3, NAGK, NAK, NAKR1, NAP12, NAR1, NBR1, NCED3, NCED5, NCED9, NDA2, NDB2, NdhO, NdhT, NDR1, NDT1, NEK3, NEK5, Nek7, NET1A, NET1B, NET1C, NET2B,
NET4B, NF-YA10, NF-YA4, NF-YA7, NF-YA9, NFS1, NHL2, NHL8, NHX1, NHX2, NHX4, NIG1, NIH, NIP4;2, NIP5;1, NIT3, NLP1, NMT1, NMT2, NOA1, NOL, NOV, NP1, NP3, NPC3,
NPH3, NPH4, NPL41, NPQ1, NPQ4, NPR4, NPY3, NPY4, NPY5, NQR, NRAMP1, NRPB10, NRPB3, NRPB6A, NRPC1, NRPD1B, NRT1.5, NRT1:2, NRT2.3, NRT2.6, NSH3, NSH4, NSP4, NTL, NUA,
NUB, NUC, NUDT16, NUDT22, NUDT24, NUDT6, NUDT7, NUDT8, NUP1, OBP2, OBP3, OCT6, OEP16-1, OFP2, OFP3, OFP7, OLI2, OPT5, OPT8, OPT9, ORC3, ORC5, ORP2B, OXA1, OZS1,
p24beta2, p24delta5, PA2, PAB2, PAB5, PAB8, PAD2, PAH2, PAL1, PAL3, PANC, PAO3, PAP1, PAP13, PAP15, PAP18, PAP25, PAP6, PAR1, PAT1, PBA1, PBCP, pBRP2, PBS1, PBS3,
PCFS4, PCR1, PCR11, PCS2, PDCB3, PDE320, PDF1B, PDF2, PDK1, PECT1, PEN2, PERK11, PERK15, PERK5, PES1, PES2, PEX11C, PEX11E, PEX12, PEX19-2, PEX5, PFK3, PFK7, PGK1, PGL1,
PGM3, PGN, PGP1, PGSIP4, PHB1, PHE1, PHO1, PHO1;H1, PHO2, PHOS32, PHOS34, PHOT1, Phox3, PHR1, PHR2, PHS1, PHT1;2, PHYD, PHYE, PI-4KBETA2, PIA1, PID, PIF3, PIFI, PIN3,
PIN8, PIP5K1, PIP5K2, PIR121, PIRL1, PIRL2, PIRL5, PIRL9, PIS1, PIT1, PKDM7D, PKS2, PLA2-GAMMA, PLC1, PLC8, PLDALPHA3, PLDBETA2, PLDP1, PLDP2, PLL2, PLL3, PLS, PLT2, PMAT2, PME1,
PME5, PMI2, PMT1, PMT2, PMT6, PMZ, PNP-A, POK2, PP2-A8, PP2-B2, PP2-B5, PP2-B8, PP2AA2, PP2C5, PPa3, PPAN, PPC3, PPC4, PPD6, PPDK, pPLAIIIbeta, PPT1, PRA1.B6, PRA1.G2, PRE5,
PrfB3, PRK, PRK3, PRK6, PRMT10, PRN, PRP1, PRPS20, PRR9, PRS2, PSAG, PSAH-1, PSAH2, PSAT, PSBO1, PSBO2, PSBQ-2, PSBTN, PSKR2, PSL4, PTAC12, PTAC16, PTAC17, PTAC5, PTAC6,
PTR1, PTR4, PTR6, PUB14, PUB19, PUB54, PUB9, PUM10, PUM11, PUM13, PUM14, PUM15, PUM20, PUM23, PUM7, PUM8, PUM9, PUP16, PUP19, PUP2, PWD, PYR6, QRT2, QUA1, RA-5,
RAB8C, RABA1d, RABA4E, RABA5a, RABB1a, RABG1, RABG3c, RABH1c, RAD23C, RAD51, RAE1, RanBPM, RANGAP2, RAP74, RARE1, RAS1, RAT5, RAV1, RBCS1A, RBE, RBK1, RBL1, RBL5, RBOH F, RBOHA,
RBOHD, RBP47C, RCA, RCAR3, RCK, RDR2, RECQ4B, REV1, REV3, RFC3, RGE1, RGF5, RGF6, RGLG1, RGTB1, RHD4, RHF2A, RHL1, RHM1, RHS6, RIC2, RIC5, RIPK, RK2, RK3,
RKD2, RKD4, RKL1, RL2, RLK1, RLM1, RLM3, RLP12, RLP20, RLP21, RLP32, RLP43, RLP5, RLP55, RLT2, RNEE/G, RNR1, RNR2A, ROC4, ROF1, ROPGAP3, ROPGEF11, ROPGEF13, ROPGEF2, ROPGEF5,
ROPGEF8, ROPGEF9, ROS3, RPA, RPA70B, RPA70C, RPI2, RPL15, RPL34, RPL3B, RPM1, RPP13, RPS13A, rps15ae, RR13, RR14, RR16, RR17, RR21, RRA2, RRS1, RSH3, RSH4, RSL2, RST1,
RSY3, RSZ22, RTE1, RTFL11, RTFL16, RTFL18, RTL3, RTM2, RTNLB3, RUB3, RUS4, RUS6, RUXF, RWP1, RXF26, RXW8, SAC51, SAD2, SADHU3-2, SADHU5-1, SAE2, SAG101, SAL2, SAMBA, SAP18,
SAR1, SARD1, SAUL1, SAUR22, SAUR75, SBE2.2, SBH2, SBP3, SBPASE, SBT1.3, SBT4.12, SBT4.13, SCAR4, SCL1, SCL14, SCO1, SCO3, scpl10, scpl20, scpl30, SCPL32, scpl33, scpl36, SCPL43, scpl46,
SCRL14, SCRL23, SCRL5, SCY1, SD2-5, SDE3, SDG11, SDG20, SDG25, SDG29, SDG40, SDH5, SDP1-LIKE, SDP6, SEC15A, SEC1B, SEC6, SECE1, SEF, SEOR1, SEP3, SERK1, SETH6, SGB1, SGP1,
SGT1A, SHD, SHM1, SHOC1, SHR, SHT, SHV3, SIB1, SIG4, SIGE, SIM, SIP1, SK 11, SK21, SKIP3, SKL1, SKOR, sks14, sks15, sks16, sks5, SLAH1, SLAH2, SLAH4, SLD5,
SLP3, SLY2, SMC2, SMC3, SMC6A, SMG7, SMT2, SMU2, SNC1, SNL1, SNL2, SNL5, SNL6, SNOR95, SNRK2-8, SOS2, SOT18, SP1L1, SP1L3, SPIK, SPL1, SPL10, SPL12, SPL14, SPL2,
SPL3, SPL4, SPL5, SPL7, SPP, SPP1, SPP2, SPS1F, SPX1, SQD1, SQE3, SQS2, SR, SR1, SR34b, SR45a, SRC2, SRF4, SRF5, SRF8, SRO1, SRO2, SRO3, SRO4, SRP2,
SSP, ST2A, STH, STO, STOMAGEN, STP11, STP12, STP14, STP2, STP6, STRS2, STT3A, STT3B, STV1, STY17, SUE4, SULTR1;2, SULTR1;3, SULTR2;1, SULTR3;5, SUMM2, SUS3, SUS4, SUVH7, SUVH9,
SVB, SVL2, SVL3, SWC2, SWEET7, SWEET8, SWEET9, SWI1, SWI3A, SWI3C, SYP112, SYP124, SYP125, SYP31, SYP72, SYP73, SYTD, TAF12, TAFII21, TAG1, TAP38, TAT7, TBL12, TBL22, TBL23,
TBL26, TBL27, TBL3, TBL33, TBL4, TBL41, TBL43, TBP1, TBP2, TCH4, TCP10, TCP12, TCP14, TCP20, TCP5, TCP8, TCP9, TDP1, TDX, TEJ, TES, TET13, TET5, TFL2, TGA6,
TGA7, TH1, TH8, THA1, THH1, THI2.2, THO2, TIFY7, TIL1, TIL2, TINY2, TIP1;3, TIP2, TK1b, TLP1, TLP5, TMK1, TMO6, TMT2, TMT3, TOC159, TOC75-I, TOP1BETA, TOPP6, TPK1,
TPK4, TPP, TPPC, TPPD, TPPF, TPPH, TPS11, TPS21, TPS3, TPX2, TRB1, TRE1, TRFL3, TRM14, TRM15, TRM17, TRM23, TRM26, TRM30, TRN1, TRN2, TRO, TROL, TRX2, TRX3,
TRXF2, TRZ1, TRZ3, TT16, TTA1, TTL1, TTN1, TUB2, TUB4, TZP, U2.3, U2.6, U49.1, UAP56a, UBA2A, UBC10, UBC20, UBC25, UBC30, UBC36, UBC37, UBP11, UBP12, UBP13, UBP23,
UBP27, UBP5, UBQ7, UBQ9, UCC2, UCC3, UCH1, UCH2, UCNL, UCP2, UGP1, UGP2, UGT71B5, UGT71D1, UGT73B2, UGT73C1, UGT73C2, UGT73C7, UGT73D1, UGT74D1, UGT74F1, UGT74F2, UGT76D1, UGT78D3, UGT84A1,
UGT84A4, UGT85A1, ULP1D, ULT2, UMAMIT13, UMAMIT15, UMAMIT19, UMAMIT3, UMAMIT34, UMAMIT4, UMAMIT47, UNE1, UNE14, UNE17, UNE2, UNE5, UPL4, UPL6, UPS5, USPL1, UVH3, UVH6, UVR8, UXS3, VAMP728,
VCS, VDAC4, VHA-A, VHA-A1, VIT1, VLN3, VND1, VPS2.3, VPS54, VPS9A, VSR1, VSR2, WAG2, WAK3, WAT1, WAVE2, WEB1, WIH2, WIH3, WIT1, WOX2, WOX4, WPP2, WPP3, WRKY10,
WRKY23, WRKY27, WRKY38, WRKY40, WRKY41, WRKY42, WRKY46, WRKY48, WRKY50, WRKY58, WRKY6, WRKY62, WRKY66, WRKY8, WTF9, XBAT35, XCP2, XI-I, XID, XIE, XIF, XIH, XIK, XIP1, XK-1,
XRN4, XTH10, XTH14, XTH16, XTH17, XTH18, XTH28, XTH31, XTH32, XTH4, XTR6, XYL1, XYL4, YAB2, YLS5, YSL1, YSL2, YUC11, YUC8, ZAC, ZAR1, ZAT7, ZCF37, ZFN1, ZFWD1,
ZKT, ZW18

Transcription factor: NAC004 (AT1G02230)
